Organism: Homo sapiens
Source: miEAA, miRWalk GO mature

microRNAs (3):
- hsa-miR-335-5p
- hsa-miR-26b-5p
- hsa-miR-183-5p

microRNA set: GO0070513 death domain binding
